# Paratuberculosis

Organism: Rattus norvegicus
Source: Rat Genome Database disease ontology annotations
Evidence codes: ISO sequence orthology

A chronic GASTROENTERITIS in RUMINANTS caused by MYCOBACTERIUM AVIUM SUBSPECIES PARATUBERCULOSIS.

Genes annotated directly (6):
- Aoc3 (amine oxidase, copper containing 3): ISO from CTD PMID:22633222
- C1r (complement C1r): ISO from CTD PMID:22633222
- C3 (complement C3): ISO from CTD PMID:22633222
- F2 (coagulation factor II, thrombin): ISO from CTD PMID:22633222
- Gsn (gelsolin): ISO from CTD PMID:22633222
- Tf (transferrin): ISO from CTD PMID:22633222

Identifier: DOID:9003565
Synonyms: Johne's Disease; Johne Disease; Johnes Disease; Paratuberculoses
Parent terms: is a Mycobacterium Infections; is a Animal Diseases
